Organism: Homo sapiens
Source: Enrichr library PFOCR Pathways 2023
Set type: genes read from a pathway figure of a published paper
Resource: https://pfocr.wikipathways.org/

Genes (12):
- CEND1 (cell cycle exit and neuronal differentiation 1)
- CNTF (ciliary neurotrophic factor)
- CNTFR (ciliary neurotrophic factor receptor)
- EGF (epidermal growth factor)
- FGF1 (fibroblast growth factor 1)
- FGF2 (fibroblast growth factor 2)
- GFAP (glial fibrillary acidic protein)
- HBEGF (heparin binding EGF like growth factor)
- JAK1 (Janus kinase 1)
- JAK2 (Janus kinase 2)
- SHC1 (SHC adaptor protein 1)
- STAT3 (signal transducer and activator of transcription 3)

Set: PMC5282447 F2
Study: PMC5282447
